Organism: Rattus norvegicus
Source: Gene Ontology annotations
Aspect: molecular function
Evidence codes: IBA biological aspect of ancestor; IEA electronic annotation; IMP mutant phenotype; ISO sequence orthology; ISS sequence or structural similarity

Genes annotated directly (3):
- Il2ra (interleukin 2 receptor subunit alpha): enables, IEA; ISO
- Il2rb (interleukin 2 receptor subunit beta): enables, IMP PMID:1469024; ISS; IBA; ISO
- Il2rg (interleukin 2 receptor subunit gamma): enables, ISO

GO term: interleukin-2 binding
Binding to interleukin-2.
Identifier: GO:0019976
Synonyms: IL-2 binding
Parent terms: is a growth factor binding; is a cytokine binding
